# cortical renal glomerulopathies

Organism: Mus musculus
Source: Mouse Genome Informatics, Mammalian Phenotype annotations of single-gene genotypes

any disease of the capillary plexus in the kidney cortex

Genes whose perturbation gives this phenotype (17):
- Actn4 (actinin alpha 4): Actn4<tm1Mrpk>/Actn4<tm1Mrpk> PMID:12782671
- Cdkn1c (cyclin dependent kinase inhibitor 1C): Cdkn1c<tm1Kat>/Cdkn1c<tm1Kat> PMID:12468647; Cdkn1c<tm1Kat>/Cdkn1c<+> PMID:12468647
- Cdkn2c (cyclin dependent kinase inhibitor 2C): Cdkn2c<tm1Bbd>/Cdkn2c<tm1Bbd> PMID:10880462
- Chd2 (chromodomain helicase DNA binding protein 2): Chd2<Gt(RRBO46)Byg>/Chd2<+> PMID:16810678; Chd2<Gt(RRBO46)Byg>/Chd2<+> PMID:18386809
- Clu (clusterin): Clu<tm1Jakh>/Clu<tm1Jakh> PMID:11865066
- Crim1 (cysteine rich transmembrane BMP regulator 1): Crim1<Gt(KST264)Byg>/Crim1<Gt(KST264)Byg> PMID:17460146
- Esr1 (estrogen receptor 1 (alpha)): Esr1<tm1Ksk>/Esr1<tm1Ksk> PMID:14745006
- Fas (Fas cell surface death receptor): Fas<lpr>/Fas<lpr> PMID:17073941
- Fras1 (Fraser extracellular matrix complex subunit 1): Fras1<bl>/Fras1<tm1.2Pjsc> PMID:22730198
- Gne (glucosamine (UDP-N-acetyl)-2-epimerase/N-acetylmannosamine kinase): Gne<tm1Dar>/Gne<tm1Dar> PMID:17549255
- Magi2 (membrane associated guanylate kinase, WW and PDZ domain containing 2): Magi2<tm1Key>/Magi2<tm1Key> PMID:25271328
- Mpv17 (MpV17 mitochondrial inner membrane protein): Mpv17/Mpv17 PMID:10233845
- Nphs2 (nephrosis 2, podocin): Nphs2<tm1Antc>/Nphs2<tm1Antc> PMID:14701729
- Prdx6 (peroxiredoxin 6): Prdx6<tm1Pgn>/Prdx6<tm1Pgn> PMID:12732627
- Ptgs2 (prostaglandin-endoperoxide synthase 2): Ptgs2<tm1Jed>/Ptgs2<tm1Jed> PMID:17110378
- Rrm2b (ribonucleotide reductase M2 B (TP53 inducible)): Rrm2b<Gt(OST85254)Lex>/Rrm2b<Gt(OST85254)Lex> PMID:15723268
- Scgb1a1 (secretoglobin, family 1A, member 1): Scgb1a1<tm1Abm>/Scgb1a1<tm1Abm> PMID:9162006

Further genes annotated to more specific terms (139):
Myo9a, B4galt1, Ccni, Mtus1, Gas6, Os, Tlr8, Golm1, Scarf1, Rtn3, Tnfaip2, Pdgfb, Tns2, Fgl2, Lbr, Myo1e, Mtss1, Was, Grm1, Rc3h1, Lepr, Tusc2, Abca1, Pik3c2a, Pdgfrb,
Man2a1, Wipf1, Cd72, Fcgr2b, Myh9, Sctr, Pgm3, Ptprc, Hmox1, Ro60, Gpx7, Dnase1, Tns1, Col4a5, Cd151, Serpine1, Ash1l, Glis2, Syk, Col4a4, Lat, Lpo, Ifng, Traf3ip2, Plcg2,
Mark2, Cybb, Wt1, C4b, Lcat, Arhgdia, Anta, Ins2, Top3b, Mafb, Bcl2l11, Vegfa, Nos3, Sptb, Tlr7, Mgat2, Dkc1, Pdcd1, Ccr1, Gadd45b, Il12rb2, Ank1, Prkcd, urehr1, Gstk1,
Nphp1, Gprc5a, Mims2, Cd2ap, Sirt1, Lep, Fasl, Ren1, Trex1, Prkdc, Gt(ROSA)26Sor, Dtx1, Bsg, Gadd45a, Tk1, Rassf5, Gnb1l, Tal1, Bcl2, Umod, Pkn1, Hr, Rubcn, Ret, Polb,
Rhpn1, Unc93b1, Socs1, C3, Rpl22, Pdss2, Met, Ikzf3, C1qa, Tnfrsf13b, Cd1d1, Spta1, Ptpn22, Cebpb, Gata5, Cfh, Rasgrp1, Trpv1, Mta2, Col4a3, Lamb2, Lyn, F2rl1, Itga1, Tank,
Relb, Grk6, C1galt1, Tnip1, Ermp1, Adm, Nfe2l2, Coro1a, Hprt1, Fen1, Ifih1, Cdkn1a, E2f2, Apcs

Identifier: MP:0000523
Parent terms: is a abnormal renal glomerulus morphology
Child terms with annotated genes: glomerulonephritis (94); glomerulosclerosis (70)
